Organism: Rattus norvegicus
Source: Gene Ontology annotations
Aspect: biological process
Evidence codes: IBA biological aspect of ancestor; IEA electronic annotation; IEP expression pattern; IMP mutant phenotype; ISO sequence orthology; ISS sequence or structural similarity

Genes annotated directly (9):
- AABR07005775.1: involved in, IEA
- Aifm2 (AIF family member 2, ferroptosis suppressor): acts upstream of or within, ISO | involved in, IBA
- Aldh2 (aldehyde dehydrogenase 2 family member): involved in, IEP PMID:30131474
- Atp2a1 (ATPase sarcoplasmic/endoplasmic reticulum Ca2+ transporting 1): involved in, ISO
- Bax (BCL2 associated X, apoptosis regulator): acts upstream of or within, ISO | involved in, ISS; ISO
- Bid (BH3 interacting domain death agonist): involved in, IBA
- ENSRNOG00000065699: involved in, IBA
- Hspd1 (heat shock protein family D (Hsp60) member 1): involved in, IMP PMID:21854881; IBA
- Hspd1l1 (heat shock protein family D (Hsp60) member 1 like 1): involved in, IBA

Genes annotated directly: acts upstream of or within, ISO (18):
- Akt1 (AKT serine/threonine kinase 1)
- Bcl2 (BCL2, apoptosis regulator)
- Bik (BCL2-interacting killer)
- Cd24 (CD24 molecule)
- Dap3 (death associated protein 3)
- Fmc1 (formation of mitochondrial complex V assembly factor 1)
- Gclm (glutamate cysteine ligase, modifier subunit)
- Hk2 (hexokinase 2)
- Jtb (jumping translocation breakpoint)
- Map3k1 (mitogen-activated protein kinase kinase kinase 1)
- Mcl1 (MCL1 apoptosis regulator, BCL2 family member)
- Mir361 (microRNA 361)
- Pim2 (Pim-2 proto-oncogene, serine/threonine kinase)
- Ppif (peptidylprolyl isomerase F)
- Ppp2cb (protein phosphatase 2 catalytic subunit beta)
- Rnf7 (ring finger protein 7)
- Slc25a4 (solute carrier family 25 member 4)
- Sod2 (superoxide dismutase 2)

Further genes annotated to more specific terms (53):
- Acaa2 (acetyl-CoA acyltransferase 2)
- Atf2 (activating transcription factor 2)
- Atg3 (autophagy related 3)
- Atp7a (ATPase copper transporting alpha)
- Bad (BCL2-associated agonist of cell death)
- Bak1 (BCL2-antagonist/killer 1)
- Bbc3 (Bcl-2 binding component 3)
- Bcl2a1 (BCL2-related protein A1)
- Bcl2l1 (Bcl2-like 1)
- Bcl2l10 (Bcl2-like 10)
- Bcl2l11 (Bcl2-like 11)
- Bcl2l2 (Bcl2-like 2)
- Bloc1s2 (biogenesis of lysosomal organelles complex-1, subunit 2)
- Bnip3 (BCL2 interacting protein 3)
- Bok (BCL2 family apoptosis regulator BOK)
- Camk2a (calcium/calmodulin-dependent protein kinase II alpha)
- Casp2 (caspase 2)
- Ccar2 (cell cycle and apoptosis regulator 2)
- Cck (cholecystokinin)
- Dnm1l (dynamin 1-like)
- Erbb4 (erb-b2 receptor tyrosine kinase 4)
- Eya2 (EYA transcriptional coactivator and phosphatase 2)
- Fis1 (fission, mitochondrial 1)
- Ggct (gamma-glutamyl cyclotransferase)
- Jun (Jun proto-oncogene, AP-1 transcription factor subunit)
- Mapk9 (mitogen-activated protein kinase 9)
- Mir106a (microRNA 106a)
- Mir17 (microRNA 17)
- Mir29a (microRNA 29a)
- Mir29b-3 (microRNA mir-29b-3)
- Mir29b1 (microRNA 29b-1)
- Mir29b2 (microRNA 29b-2)
- Mtch2 (mitochondrial carrier 2)
- Naif1 (nuclear apoptosis inducing factor 1)
- Nol3 (nucleolar protein 3)
- Nptx1 (neuronal pentraxin 1)
- Pmaip1 (phorbol-12-myristate-13-acetate-induced protein 1)
- Ppm1k (protein phosphatase, Mg2+/Mn2+ dependent, 1K)
- Ppp2r2b (protein phosphatase 2, regulatory subunit B, beta)
- Prkn (parkin RBR E3 ubiquitin protein ligase)
- Ptpmt1 (protein tyrosine phosphatase, mitochondrial 1)
- Rhot1 (ras homolog family member T1)
- Rhot2 (ras homolog family member T2)
- Rnf135 (ring finger protein 135)
- Sfn (stratifin)
- Smad3 (SMAD family member 3)
- Stpg1 (sperm-tail PG-rich repeat containing 1)
- Them4 (thioesterase superfamily member 4)
- Timm50 (translocase of inner mitochondrial membrane 50)
- Tp53 (tumor protein p53)
- Tp73 (tumor protein p73)
- Vdac2 (voltage-dependent anion channel 2)
- Vps35 (VPS35 retromer complex component)

GO term: apoptotic mitochondrial changes
The morphological and physiological alterations undergone by mitochondria during apoptosis.
Identifier: GO:0008637
Parent terms: is a mitochondrion organization; part of apoptotic process
Child terms with annotated genes: release of cytochrome c from mitochondria (25); release of matrix enzymes from mitochondria (1); mitochondrial fragmentation involved in apoptotic process (12); regulation of mitochondrial membrane permeability involved in apoptotic process (27)
